# Familial ventricular tachycardia

Organism: Homo sapiens
Source: Enrichr library Rare Diseases AutoRIF Gene Lists
Set type: genes associated with a disease
Resource: https://amp.pharm.mssm.edu/geneshot/

Genes (185):
MYH6, PLN, CAV3, ABCC9, HRAS, NODAL, MOK, TNNC1, CASQ2, HCN4, KCNE2, DSC2, IL33R, CFP, ITPR3, SCN4A, CTNNA3, RGS1, PKD2, CACNA2D1, SCD, APCS, ALG10, KY, MTM1,
TANGO2, GPD1L, ANKRD23, KCNE5, APC, KCNJ5, KCNV2, MARCO, MMP2, ACTN2, AFM, BMPR1B, RYR2, KCNJ8, OSCAR, CACNA1C, NMS, MVP, TLE5, GAN, DSE, CSK, ASPH, ACTA1, PRKAG2,
DSP, NAV1, PKP2, PLCD3, NKX2-5, MYBPC3, CHUK, KCNH2, VIT, SRC, KL, MMP3, PTS, ANG, LGALS3, FKBP14, STAT3, SARS1, IL1B, TG, KCND2, LMNA, TRIO, PICALM, FKBP9,
CAMK2B, NEB, PVR, TBX3, CA2, LDB3, FAP, ATP1A2, MYH7, GJA1, BCR, IK, KCNQ2, TPM1, DSG2, PIP, GNAO1, TTR, C3, POLE, GHSR, NLRP3, TERT, KCNE1, DPP6,
MAK, SLC8A1, SYT10, NOTCH3, MAL, KCNK1, EMD, KCNH1, RYR1, REN, CALM1, PDE1C, TNNI3K, SPIC, PPP2R2C, TLR2, FKBP1B, SLC6A2, SHD, JAG2, PRKN, DLL4, MOS, PNN, ERG,
MYLK2, TBX20, HP, CACNA1A, CCR2, GAL, CRYAB, AHR, JUP, TPO, KCNQ1, SCN5A, ACE, MMP1, RHO, UBC, KCNH6, KCNJ2, INA, NPS, SP4, ATP2A2, CASP1, RYR3, CIC,
PAH, TTN, ACTC1, LTA, CTRL, ADM, PAM, F3, VIP, GPT, ATR, TPM3, TMEM43, KCND3, CYP3A4, NPY, TJP1, TGFB3, ANK2, RRAD, CACNB2, CAMKK2, DLK1, CCL2, MALL,
KCNJ11, PIK3R2, BMP2, BAD, SCN4B, CYP3A5, TNNI3, TRDN, SLA, COIL
